# ATE1

Organism: Homo sapiens
Source: Harmonizome dataset NURSA Protein-Protein Interactions
Set type: interacting protein
Association: protein-protein associations by co-occurrence of proteins in complexes recovered using IP-MS
Measurement: protein complex by immuno-precipitation followed by mass spectrometry

arginyltransferase 1. This gene encodes an arginyltransferase, an enzyme that is involved in posttranslational conjugation of arginine to N-terminal aspartate or glutamate residues. Conjugation of arginine to the N-terminal aspartate or glutamate targets proteins for ubiquitin-dependent degradation. Alternative splicing results in multiple transcript variants. [provided by RefSeq, Dec 2013] (NCBI Entrez Gene Database, 11101)

Genes (2):
- CPD (carboxypeptidase D)
- RAB5C (RAB5C, member RAS oncogene family)

Link: http://www.ncbi.nlm.nih.gov/gene/11101
